club cell differentiation
Gallus gallus, Gene Ontology annotations

The process in which a relatively unspecialized cell acquires specialized features of a club cell. A club cell is an unciliated epithelial cell found in the respiratory and terminal bronchioles.

Identifier: GO:0060486
Synonyms: Clara cell differentiation
Parent terms: is a lung epithelial cell differentiation
Aspect: biological process
Evidence codes: IEA electronic annotation; ISS sequence or structural similarity

Genes annotated directly (2):
- NFIB (nuclear factor I B): involved in, IEA; ISS
- LOC100859272 (WAP four-disulfide core domain protein 2-like): involved in, IEA
